Organism: Macaca mulatta
Source: Gene Ontology annotations
Aspect: cellular component
Evidence codes: IBA biological aspect of ancestor; IEA electronic annotation

Genes annotated directly (1):
- SAP18 (Sin3A associated protein 18): part of, IEA

Genes annotated directly: part of, IBA (4):
A0A1D5QUX7, ACIN1, RNPS1, SART3

GO term: ASAP complex
A protein complex involved in regulation of mRNA processing and apoptosis. It binds to RNA in a sequence-independent manner and is recruited to the EJC prior to or during the splicing process. In humans the core proteins are RNPS1, SAP18 and ACIN1.
Identifier: GO:0061574
Parent terms: is a protein-containing complex
